Gene list: ERBB signaling pathway (GO:0038127)
Species: Caenorhabditis elegans
Database: WormEnrichr library GO Biological Process GeneRIF Predicted zscore
Set type: genes predicted for the term from their co-expression with genes already linked to it

Genes (200):
aat-3, afd-1, agr-1, ajm-1, alg-1, apb-1, apl-1, arrd-25, asd-2, atf-2, atgp-1, B0198.3, B0353.1, bam-2, bed-2, bicd-1, blmp-1, C02B10.3, C05A9.2, C06B8.7, C06E7.4, C11E4.6, C16H3.3, C17H11.6, cbp-1,
cdh-3, cdh-9, ced-11, ceh-20, ceh-27, ceh-6, cest-17, chd-7, chts-1, clc-8, col-76, crb-1, csnk-1, cutl-28, daf-19, ddr-1, ddr-2, dep-1, dex-1, dgn-1, din-1, dip-2, dlg-1, dpy-21, dpy-22,
dsh-1, dys-1, ebax-1, efn-2, egl-19, egl-30, egl-44, egl-46, elt-3, ephx-1, F07C6.4, F10G8.8, F11D5.1, F14B4.1, F14B8.5, F26F12.3, F33G12.6, F39C12.1, F43B10.1, F46H5.4, F52G3.1, F53B3.5, F57A8.1, F57G12.1, flcn-1,
fln-2, frm-2, frm-5.1, frm-7, ftt-2, gid-2, gldi-7, gpb-1, grdn-1, hbl-1, hlb-1, hlh-30, hmr-1, hpk-1, hum-4, iff-2, igcm-1, igcm-3, ina-1, inx-5, jac-1, jmjd-3.1, jph-1, K09F5.6, kal-1,
kin-20, ldb-1, let-19, let-526, lgl-1, lin-17, lin-59, lit-1, lrch-1, lron-11, ltd-1, madd-2, magi-1, magu-2, magu-4, mig-10, mig-15, mig-38, mig-6, miz-1, myrf-2, nab-1, ncam-1, ncx-3, nhr-25,
nlr-1, noah-1, noah-2, nsy-1, nsy-4, osg-1, pac-1, pat-9, pes-4, pha-4, plx-2, pptr-1, pqn-80, pros-1, ptp-1, ptp-3, ptrn-1, R03H10.2, R148.5, rgl-1, rho-1, rig-1, rrc-1, rsf-1, sax-3,
scd-1, sdn-1, sdpn-1, set-19, shn-1, sma-9, smp-1, snf-1, somi-1, spc-1, sup-12, sup-37, syd-2, syd-9, syg-1, syg-2, sym-1, sym-2, T09B4.5, tag-278, ten-1, tln-1, tlp-1, tmc-2, toca-1,
tol-1, tsp-14, ttbk-7, ttx-1, ttyh-1, uig-1, unc-112, unc-44, unc-5, unc-53, unc-6, unc-70, unc-73, unc-83, vab-3, W03G11.4, W06H8.6, wrk-1, Y64G10A.7, Y67D8C.9, Y75B8A.6, zag-1, zfp-1, ZK287.1, zoo-1
